Abnormality Of The Anus
Homo sapiens, Harmonizome dataset DisGeNET Gene-Disease Associations

Abnormality of the anal canal. (Human Phenotype Ontology, HP_0004378)

Link: https://www.disgenet.org/browser/0/1/0/C4025329
Set type: disease
Association: gene-disease associations curated from genetic association studies
Measurement: genetic association by data aggregation from genome-wide association and other genetic association studies

Genes (16):
GABRD PRDM16 KCNAB2 NDUFB11 COX7B FERMT1 FRAS1 ISL1 MMP1 TP63 RERE HCCS FREM2 CD96 SKI COL7A1
